Gene list: Cystic fibrosis
Species: Homo sapiens
Database: Enrichr library PheWeb 2019
Set type: genes mapped to variants associated with a trait
Resource: http://pheweb.sph.umich.edu/

Genes (28):
- ABCD2 (ATP binding cassette subfamily D member 2)
- ABL2 (ABL proto-oncogene 2, non-receptor tyrosine kinase)
- AL445989.1
- ANKRD7 (ankyrin repeat domain 7)
- ASZ1 (ankyrin repeat, SAM and basic leucine zipper domain containing 1)
- BASP1 (brain abundant membrane attached signal protein 1)
- CFTR (CF transmembrane conductance regulator)
- CTSG (cathepsin G)
- CTTNBP2 (cortactin binding protein 2)
- CYFIP1 (cytoplasmic FMR1 interacting protein 1)
- DSC1 (desmocollin 1)
- DSG1 (desmoglein 1)
- ELMOD3 (ELMO domain containing 3)
- EPHA7 (EPH receptor A7)
- GZMB (granzyme B)
- KIF21A (kinesin family member 21A)
- MET (MET proto-oncogene, receptor tyrosine kinase)
- OLFM1 (olfactomedin 1)
- RETSAT (retinol saturase)
- RP11-80A15.1
- SREK1 (splicing regulatory glutamic acid and lysine rich protein 1)
- SRGAP1 (SLIT-ROBO Rho GTPase activating protein 1)
- ST7 (suppression of tumorigenicity 7)
- ST7-OT4 (ST7 overlapping transcript 4)
- STAU2 (staufen double-stranded RNA binding protein 2)
- TGOLN2 (trans-golgi network protein 2)
- TOR3A (torsin family 3 member A)
- WNT2 (Wnt family member 2)
